Set: Papillary Serous Cystadenocarcinoma
Species: Homo sapiens
Database: Harmonizome dataset DisGeNET Gene-Disease Associations
Link: https://www.disgenet.org/browser/0/1/0/C0334359
Set type: disease
Association: gene-disease associations curated from genetic association studies
Measurement: genetic association by data aggregation from genome-wide association and other genetic association studies

Genes (24):
ABCB1 ABCC1 ABCC3 AFP BRAF BRCA1 BRCA2 CEACAM5 CLU DDIT4 DKK1 ERBB2 FGF3 FOXA1 HMGA2 INTS2 MAP1LC3A MAPK8 MDM4 MSH3 MUC16 TBC1D9 TP53 WT1
